Organism: Homo sapiens
Source: Enrichr library Rummagene signatures
Set type: gene sets mined from supplementary tables of open-access papers
Resource: https://rummagene.com/

Labelled up (40):
ABCC4 ABHD2 ACSL3 ANKH ATAD2 AZGP1 BMPR1B BTG1 CENPN ELL2 ELOVL7 EMP2 FKBP5 GNMT GREB1 HOMER2 HPGD IRS2 KCNMA1 KLK1 KLK4 LOX LPAR3 MBOAT2 MPHOSPH9
MYBPC1 NCAPD3 PLPP1 PMEPA1 PTGER4 RAB3B RHOU SLC16A6 SLC43A1 SLC45A3 SORD STK39 TMPRSS2 TNFAIP8 ZBTB16

Gene set: PMC3510170-pone.0049887.s005.xlsx-common upregulate-Genes Up-Regulated By DHT Low Dox And High Dox Treatments
Study: PMC3510170
